# Mouse 260 L6 Car3

Organism: Mus musculus
Source: Enrichr library Allen Brain Atlas 10x scRNA 2021
Set type: marker genes of a cell type
Resource: https://portal.brain-map.org/

Up-regulated or higher (177):
Ptpru, Kcnt1, Epb41l2, Coro1a, Zfp664, Phlda3, Kcna1, Jkamp, Zc3h12c, Enho, Hace1, Ntng2, Cdv3, Slc20a1, Ankrd28, Ivns1abp, Pole4, Adra2c, Ap4s1, Sertad2, Synm, Pdrg1, Ube2q2, Eno1, Mrpl33,
1500009L16Rik, Usp13, Mettl9, Kctd1, Flot2, Usp31, 1110046J04Rik, Atl3, Cyfip1, Dag1, Tmem50a, Smim30, Tmem184b, Nol4l, Chst2, Bok, Tln1, Csnk2a1, Mboat2, Pitpnm3, Rpp21, Mphosph8, Mrps18a, Cacna1g, Capns1,
Bpgm, Pou2f2, Ankhd1, Polr2j, Gm17231, Cep20, Rab35, Armc8, Elp5, Mgat5b, Stk32c, D630045J12Rik, Zfp950, Dusp22, Runx2, Phax, Sec22a, Sema4f, Gm15398, Tmem160, Dctn3, Tubg2, Paqr9, Ddit3, Erg28,
Klf6, Septin6, B3gat2, Nras, Gfra1, Spryd3, Atp6v1h, Rasa3, Washc4, Oprk1, Vps33a, Rab8b, Rps6kb1, Cisd2, Manf, Fmnl1, Ackr1, Xbp1, Lrrfip2, Garem1, Dad1, Mtln, Ankrd13b, Lrrcc1, Sh3d19,
Mapk11, Tmem14a, Sugt1, Slmap, Lnx1, Bace1, Lamtor4, Sh3gl3, Hikeshi, Arrb1, Zfand6, Chd4, Slc41a2, Ca12, Sestd1, Map3k3, 4833439L19Rik, Irf2bpl, Sec14l2, Arhgef17, Fbxo3, Slitrk1, Cops7a, Mrpl48, Gm15965,
Medag, Fam241b, Eef2k, Sstr2, Ppp1r11, Agpat3, Pink1, Dcun1d4, Hcfc1r1, Gnb4, Bod1, Serf1, Napa, Gm1976, Zranb1, Fbxl15, Xpr1, Upf3a, Zmiz2, Nup35, Cyb5a, Rgs20, Synrg, Acaca, Kcnv1,
Cfap298, Dcun1d1, Dipk2a, Ttl, Cux1, B3glct, Sergef, Denr, Triap1, Ddhd1, Dhcr24, Ralgps2, Med27, Fhl2, Trir, Btg1, Aldh7a1, Tspan17, Grk2, Htr2a, Inpp5a, Ctdspl, Jarid2, Serpinb6a, Msmo1,
Git1, Ddhd2

Down-regulated or lower (9):
- Dpp6 (dipeptidylpeptidase 6)
- Rgs7 (regulator of G protein signaling 7)
- Enah (ENAH actin regulator)
- Nfix (nuclear factor I/X)
- Gpr158 (G protein-coupled receptor 158)
- St6galnac5 (ST6 (alpha-N-acetyl-neuraminyl-2,3-beta-galactosyl-1,3)-N-acetylgalactosaminide alpha-2,6-sialyltransferase 5)
- Slc35f1 (solute carrier family 35, member F1)
- Timp2 (tissue inhibitor of metalloproteinase 2)
- Dab1 (disabled 1)
